Disease: Aicardi-Goutieres syndrome 1
Species: Rattus norvegicus
Database: Rat Genome Database disease ontology annotations
Description: A Aicardi-Goutieres syndrome that has material basis in homozygous, compound heterozygous, or heterozygous mutation in the TREX1 gene on chromosome 3p21.31.
Identifier: DOID:0061355
Synonyms: AGS1; Aicardi-Goutieres Syndrome 1, Autosomal Dominant
Parent terms: is a Aicardi-Goutieres syndrome; is a autosomal dominant disease; is a autosomal recessive disease
Evidence codes: ISO sequence orthology

Genes annotated directly (4):
- Atrip (ATR interacting protein): ISO from ClinVar PMID:25741868
- Dok7 (docking protein 7): ISO from ClinVar PMID:25741868
- Trex1 (three prime repair exonuclease 1): ISO from ClinVar PMID:25741868 | susceptibility, ISO from OMIM
- Rnaseh2b (ribonuclease H2, subunit B): ISO from ClinVar PMID:25741868
